MP_ABNORMAL_CEREBRAL_CORTEX_MORPHOLOGY
Mus musculus, MSigDB 2026.2.Mm, Mammalian Phenotype Ontology

any structural anomaly of thin layer of grey matter on the surface of the cerebral hemisphere that folds into gyri; it is responsible for intellectual faculties and higher mental functions

Exact source: MP:0000788

Members (336):
Rps7, 4933434E20Rik, Dnaaf3, Doc2a, Nfix, Casp6, Otx1, Smarcb1, Atp2b2, Slx4, Ccdc88a, Fubp1, Tuba1a, Plaur, Arhgap33, Kifbp, Cntn6, Pex2, Pros1, Lrrtm1, Lig4, Copb2, Pogz, Dscam, Lamc1,
Smarca1, Tcf4, Phf21b, Atxn2l, Smpd1, Ppt2, Tmem161b, Ttll1, Taok2, Tafa2, Lhx6, Ap3b1, Pqbp1, Bicd2, Cycs, Hydin, Tardbp, Kalrn, Epha4, Pianp, Cdk5rap2, Ywhae, Taok1, Bbs1, Dmrta2,
Lrp8, Emx2, L1cam, Ppt1, Manf, Trp73, Tcf20, Chn1, Kif2a, Kcnq2, Lrrc56, Hcfc1, Svbp, Tbx6, Dnah5, Trim71, Reln, Grin2b, Cdk5, Trp53bp2, Pcnt, Myh10, Pdcd6ip, Frs2, Bdnf,
Llgl1, Wdfy3, Chmp2b, Shtn1, E2f5, Uchl5, Mks1, Psph, Sorcs2, Casp9, Napa, Arl6, Lef1, Snap25, Tubg1, Ireb2, Gdf7, Pex13, Ttl, Mkks, B4galt2, Mcph1, Hgsnat, Bbs4, Zic3,
Otc, Rims1, Clp1, Slc20a2, Braf, Npc1, Npas3, Fyn, Gli3, Pink1, Hsd17b2, Ptpra, Man2b1, Pgap1, Psen1, Hspa5, Minpp1, Ranbp1, Klf7, Marveld1, Zbtb20, Ntrk2, Lmnb1, Kctd13, Foxg1,
Nefl, Sox11, Cdon, Tlcd3b, Disc1, Gmppa, Gpt2, Bbs2, Kat6b, Grn, Hivep2, Arfgef2, Stxbp3, Zic5, Ccdc85c, Pomgnt2, Pdzd8, Stambp, Ccno, Odad3, Atp7a, Ophn1, Abl2, Eml1, Epg5,
Dock3, Cep63, Pax6, Pex5, Cd81, Reep1, Kptn, Cul3, Zic2, Pex11b, Tubb2a, Arhgap11a, Tubb2b, Clcn3, Suz12, Id4, Ppil1, Mapt, Chd7, Magoh, Xrcc4, Dab1, Dync1h1, Nde1, Clcn7,
Pcmt1, Adgrg1, Pah, Ube3b, Rem2, Pou3f3, Tnf, Vcp, Fkrp, Mir592, Mecp2, Gap43, Marcks, Elp2, Zdhhc13, Pex7, Wdr62, Lmx1b, Arhgap35, Celsr3, Mast1, Col4a1, Marcksl1, Eef1d, Bhlhe22,
Bola2, Kcna1, Pcdh9, Magee2, Ak7, Dnmt3a, Fgf13, Ppp4c, Ncoa7, Erbb3, Fezf2, Manba, Prkab1, Dyrk1a, Bex3, Pirb, Cd40lg, Apaf1, Dnajc30, Plxna4, Hap1, Aspm, Bbs7, Olig1, Atrn,
Slc9a6, Bloc1s2, Spock3, Trappc9, Wasf1, Bbs5, Tbc1d7, Rsph9, Cnr1, Pomgnt1, Naglu, Egfr, Nr2f1, Srrm4, Lmnb2, Fzd3, Ephb1, Pten, Ddx3x, Man2c1, Zswim6, Apoe, Lmo4, Nrdc, Zbtb18,
Cdkn1b, Tenm2, Polb, Chrna7, Igf2bp1, Lhx2, Cux2, Slc1a4, Fgf2, Itga6, Mvp, Top2b, Htt, Cln3, Ncaph2, Cep55, Abi2, Arx, Dlg3, Kif14, Kif20b, Rdh10, Usp18, Asns, Arfgef1,
Chl1, Cadm1, Vac14, Gm30731, Sox2, Hsd17b7, Usp22, Gatad2b, Cep135, Sod2, Esr2, Csmd3, Thap11, Pik3r2, Atp6v0a1, Rab39b, Prnp, Chmp1a, Map3k12, Cdk5r1, Jam3, Map1b, Mycbp2, Otx2, Brinp1,
Maz, Basp1, Foxc1, Socs7, Mapk8ip3, Adcy1, Ss18l1, Arid1b, Ppargc1a, Gm2a, Itpr3, Ccser2, Pafah1b1, Cfap54, Maoa, Mboat7, Zdhhc17, Pantr2, Filip1, Apc2, Cxcr4, Hnrnpa3, Prrt2, Sema3a, Gclm,
Ube3a, Gnb1, Gdpd3, Tmem94, Katnb1, Arhgap5, Dnaaf2, Slc6a4, Dmrt3, Zmynd10, Msi1
